Gene set: cellular amine metabolic process
Species: Homo sapiens
Database: Harmonizome dataset GO Biological Process Annotations 2015
Description: The chemical reactions and pathways involving any organic compound that is weakly basic in character and contains an amino or a substituted amino group, as carried out by individual cells. Amines are called primary, secondary, or tertiary according to whether one, two, or three carbon atoms are attached to the nitrogen atom. (Gene Ontology, GO_0044106)
Link: http://amigo.geneontology.org/amigo/term/GO:0044106
Set type: biological process

Genes (124):
- AADAT (aminoadipate aminotransferase)
- AANAT (aralkylamine N-acetyltransferase)
- ABHD3 (abhydrolase domain containing 3, phospholipase)
- ACHE (acetylcholinesterase (Yt blood group))
- ACMSD (aminocarboxymuconate semialdehyde decarboxylase)
- ADI1 (acireductone dioxygenase 1)
- AFMID (arylformamidase)
- AGMAT (agmatinase (putative))
- ALDH7A1 (aldehyde dehydrogenase 7 family member A1)
- AMD1 (adenosylmethionine decarboxylase 1)
- APIP (APAF1 interacting protein)
- APOA1 (apolipoprotein A1)
- APOA2 (apolipoprotein A2)
- APOA5 (apolipoprotein A5)
- ASMT (acetylserotonin O-methyltransferase)
- ATP7A (ATPase copper transporting alpha)
- AZIN1 (antizyme inhibitor 1)
- AZIN2 (antizyme inhibitor 2)
- BCHE (butyrylcholinesterase)
- CDS1 (CDP-diacylglycerol synthase 1)
- CEPT1 (choline/ethanolamine phosphotransferase 1)
- CETP (cholesteryl ester transfer protein)
- CHAT (choline O-acetyltransferase)
- CHDH (choline dehydrogenase)
- CHKA (choline kinase alpha)
- CHKB (choline kinase beta)
- CHPT1 (choline phosphotransferase 1)
- CLN3 (CLN3 lysosomal/endosomal transmembrane protein, battenin)
- DBI (diazepam binding inhibitor, acyl-CoA binding protein)
- DDC (dopa decarboxylase)
- DHPS (deoxyhypusine synthase)
- DMGDH (dimethylglycine dehydrogenase)
- ENOPH1 (enolase-phosphatase 1)
- ENPP2 (ectonucleotide pyrophosphatase/phosphodiesterase 2)
- ENPP6 (ectonucleotide pyrophosphatase/phosphodiesterase 6)
- ENPP7 (ectonucleotide pyrophosphatase/phosphodiesterase 7)
- FABP5 (fatty acid binding protein 5)
- GCDH (glutaryl-CoA dehydrogenase)
- GOT1 (glutamic-oxaloacetic transaminase 1)
- GPAT4 (glycerol-3-phosphate acyltransferase 4)
- GPLD1 (glycosylphosphatidylinositol specific phospholipase D1)
- HAAO (3-hydroxyanthranilate 3,4-dioxygenase)
- HDC (histidine decarboxylase)
- IDO1 (indoleamine 2,3-dioxygenase 1)
- IDO2 (indoleamine 2,3-dioxygenase 2)
- KMO (kynurenine 3-monooxygenase)
- KYAT1 (kynurenine aminotransferase 1)
- KYAT3 (kynurenine aminotransferase 3)
- KYNU (kynureninase)
- LCAT (lecithin-cholesterol acyltransferase)
- LIPC (lipase C, hepatic type)
- LPCAT1 (lysophosphatidylcholine acyltransferase 1)
- LPCAT2 (lysophosphatidylcholine acyltransferase 2)
- LPCAT3 (lysophosphatidylcholine acyltransferase 3)
- LPCAT4 (lysophosphatidylcholine acyltransferase 4)
- LPIN1 (lipin 1)
- LPIN2 (lipin 2)
- LPIN3 (lipin 3)
- MAOA (monoamine oxidase A)
- MBOAT1 (membrane bound glycerophospholipid O-acyltransferase 1)
- MBOAT2 (membrane bound glycerophospholipid O-acyltransferase 2)
- MECP2 (methyl-CpG binding protein 2)
- MRI1 (methylthioribose-1-phosphate isomerase 1)
- MTAP (methylthioadenosine phosphorylase)
- OAZ1 (ornithine decarboxylase antizyme 1)
- OAZ2 (ornithine decarboxylase antizyme 2)
- OAZ3 (ornithine decarboxylase antizyme 3)
- ODC1 (ornithine decarboxylase 1)
- PAFAH1B1 (platelet activating factor acetylhydrolase 1b regulatory subunit 1)
- PAOX (polyamine oxidase)
- PCYT1A (phosphate cytidylyltransferase 1A, choline)
- PCYT1B (phosphate cytidylyltransferase 1B, choline)
- PEMT (phosphatidylethanolamine N-methyltransferase)
- PHOSPHO1 (phosphoethanolamine/phosphocholine phosphatase 1)
- PLA2G10 (phospholipase A2 group X)
- PLA2G12A (phospholipase A2 group XIIA)
- PLA2G15 (phospholipase A2 group XV)
- PLA2G1B (phospholipase A2 group IB)
- PLA2G2A (phospholipase A2 group IIA)
- PLA2G2D (phospholipase A2 group IID)
- PLA2G2E (phospholipase A2 group IIE)
- PLA2G2F (phospholipase A2 group IIF)
- PLA2G3 (phospholipase A2 group III)
- PLA2G4A (phospholipase A2 group IVA)
- PLA2G4C (phospholipase A2 group IVC)
- PLA2G4D (phospholipase A2 group IVD)
- PLA2G4E (phospholipase A2 group IVE)
- PLA2G4F (phospholipase A2 group IVF)
- PLA2G5 (phospholipase A2 group V)
- PLA2G6 (phospholipase A2 group VI)
- PLAAT3 (phospholipase A and acyltransferase 3)
- PLB1 (phospholipase B1)
- PLBD1 (phospholipase B domain containing 1)
- PNPLA6 (patatin like domain 6, lysophospholipase)
- PNPLA8 (patatin like domain 8, phospholipase A2)
- PON1 (paraoxonase 1)
- PRG3 (proteoglycan 3, pro eosinophil major basic protein 2)
- SAMD8 (sterile alpha motif domain containing 8)
- SAT1 (spermidine/spermine N1-acetyltransferase 1)
- SAT2 (spermidine/spermine N1-acetyltransferase family member 2)
- SGMS1 (sphingomyelin synthase 1)
- SGMS2 (sphingomyelin synthase 2)
- SLC27A1 (solute carrier family 27 member 1)
- SLC44A1 (solute carrier family 44 member 1)
- SLC44A2 (solute carrier family 44 member 2 (CTL2 blood group))
- SLC44A3 (solute carrier family 44 member 3)
- SLC44A4 (solute carrier family 44 member 4)
- SLC44A5 (solute carrier family 44 member 5)
- SMOX (spermine oxidase)
- SMPD1 (sphingomyelin phosphodiesterase 1)
- SMPD2 (sphingomyelin phosphodiesterase 2)
- SMPD3 (sphingomyelin phosphodiesterase 3)
- SMPD4 (sphingomyelin phosphodiesterase 4)
- SMPDL3A (sphingomyelin phosphodiesterase acid like 3A)
- SMPDL3B (sphingomyelin phosphodiesterase acid like 3B)
- SMS (spermine synthase)
- SPTLC1 (serine palmitoyltransferase long chain base subunit 1)
- SPTLC2 (serine palmitoyltransferase long chain base subunit 2)
- SRM (spermidine synthase)
- SULT1B1 (sulfotransferase family 1B member 1)
- TDO2 (tryptophan 2,3-dioxygenase)
- TPH1 (tryptophan hydroxylase 1)
- TPH2 (tryptophan hydroxylase 2)
- TRH (thyrotropin releasing hormone)
